# CD4-positive, CD25-positive, alpha-beta regulatory T cell differentiation

Organism: Mus musculus
Source: Gene Ontology annotations
Aspect: biological process
Evidence codes: IDA direct assay; IMP mutant phenotype

The process in which a precursor cell type acquires the specialized features of a CD4-positive, CD25-positive, alpha-beta regulatory T cell.

Genes annotated directly (3):
- Pla2g2d (phospholipase A2, group IID): acts upstream of or within, IDA PMID:19564598
- Ncor1 (nuclear receptor co-repressor 1): acts upstream of or within, IMP (results in acquisition of features of double-positive, alpha-beta thymocyte) PMID:11030619
- Fut7 (fucosyltransferase 7): acts upstream of or within, IMP (results in acquisition of features of induced T-regulatory cell) PMID:18573908

Further genes annotated to more specific terms (3):
- Tox (thymocyte selection-associated high mobility group box)
- Foxp3 (forkhead box P3)
- Tgfb1 (transforming growth factor, beta 1)

Identifier: GO:0002361
Synonyms: CD4-positive, CD25-positive, alpha-beta regulatory T lymphocyte differentiation; CD4-positive, CD25-positive, alpha-beta regulatory T-cell differentiation; CD4-positive, CD25-positive, alpha-beta regulatory T-lymphocyte differentiation
Parent terms: is a CD4-positive, alpha-beta T cell differentiation; is a regulatory T cell differentiation
Child terms with annotated genes: CD4-positive, CD25-positive, alpha-beta regulatory T cell lineage commitment (3)
